Organism: Rattus norvegicus
Source: Reactome, Enrichment Map gene sets
Note: members projected from human orthologs

Genes (10):
Aldh1b1, Aldh1a1, Adh7, Adh4, Acss1, Acss2, Aldh2, Adh1c, Adh5, Adh6

Pathway: Ethanol oxidation
Identifier: R-RNO-71384.1
